Disease: autosomal recessive limb-girdle muscular dystrophy type 2P
Species: Xenopus tropicalis
Database: Alliance of Genome Resources disease annotations
Description: An autosomal recessive limb-girdle muscular dystrophy that has material basis in homozygous mutation in the gene encoding alpha-dystroglycan (DAG1) on chromosome 3p21.
Identifier: DOID:0110293
Synonyms: LGMD2P; MDDGC9; muscular dystrophy-dystroglycanopathy (limb-girdle) type C9; MUSCULAR DYSTROPHY-DYSTROGLYCANOPATHY, LIMB-GIRDLE, DAG1-RELATED; muscular dystrophy, limb-girdle, type 2P
Parent terms: is a autosomal recessive limb-girdle muscular dystrophy; is a muscular dystrophy-dystroglycanopathy; is a intellectual disability
Evidence codes: IEA electronic annotation

Associated genes (1):
- dag1 (dystroglycan 1): implicated via orthology, IEA based on DAG1 (Hsa), Dag1 (Mmu)
